BTN3A1
Homo sapiens, Harmonizome dataset Pathway Commons Protein-Protein Interactions

butyrophilin, subfamily 3, member A1. The butyrophilin (BTN) genes are a group of major histocompatibility complex (MHC)-associated genes that encode type I membrane proteins with 2 extracellular immunoglobulin (Ig) domains and an intracellular B30.2 (PRYSPRY) domain. Three subfamilies of human BTN genes are located in the MHC class I region: the single-copy BTN1A1 gene (MIM 601610) and the BTN2 (e.g., BTN2A1; MIM 613590) and BTN3 (e.g., BNT3A1) genes, which have undergone tandem duplication, resulting in 3 copies of each (summary by Smith et al., 2010 [PubMed 20208008]).[supplied by OMIM, Nov 2010] (NCBI Entrez Gene Database, 11119)

Link: http://www.ncbi.nlm.nih.gov/gene/11119
Set type: interacting protein
Association: protein-protein associations from low-throughput or high-throughput protein-protein interaction data
Measurement: association by data aggregation

Genes (2):
- TFF1 (trefoil factor 1)
- UBC (ubiquitin C)
